# negative regulation of metanephric S-shaped body morphogenesis

Organism: Rattus norvegicus
Source: Gene Ontology annotations
Aspect: biological process
Evidence codes: ISO sequence orthology; ISS sequence or structural similarity

Any process that stops, prevents, or reduces the frequency, rate or extent of metanephric S-shaped body morphogenesis.

Genes annotated directly (1):
- Bmp4 (bone morphogenetic protein 4): involved in, ISS; ISO

Identifier: GO:2000005
Parent terms: is a negative regulation of developmental process; is a regulation of metanephric S-shaped body morphogenesis
Regulates: negatively regulates metanephric S-shaped body morphogenesis
